Gene set: mRNA transport (GO:0051028)
Species: Caenorhabditis elegans
Database: WormEnrichr library GO Biological Process AutoRIF Predicted zscore
Set type: genes predicted for the term from their co-expression with genes already linked to it

Genes (200):
acs-13, adpr-1, apc-17, arid-1, athp-1, attf-3, B0511.12, bltp-2, C01F1.6, C09D4.4, C10G11.6, C14B1.7, C16A11.3, C32D5.10, cbd-1, cdc-48.1, ced-3, ced-5, chc-1, chs-1, clk-2, cmtr-1, cnk-1, cpg-1, cyh-1,
cyld-1, D1044.6, dcaf-1, dgk-4, dhc-1, dhhc-8, dis-3, dna-2, dock-11, dog-1, duo-1, eel-1, efa-6, F13B12.6, F19B10.5, F20G4.2, F25G6.9, F26F2.7, F31F6.1, F31F6.3, F41H10.3, F45F2.10, F56C9.10, fcho-1, fnip-2,
gex-3, gla-3, gld-1, gld-2, gld-4, glp-1, gls-1, gsox-1, H04D03.2, H05L14.2, hecd-1, hmp-2, hrde-1, hrpu-1, hsp-110, hsp-90, hum-2, inpp-4B, ints-1, ints-2, K05C4.4, K09D9.12, K11H3.4, K11H3.8, K12D12.5,
kin-4, klp-19, lat-1, let-711, let-765, lin-23, lin-36, lin-41, lst-6, M01B12.4, M03C11.3, M106.2, maco-1, mask-1, max-2, mdt-17, mel-28, memi-1, met-2, mip-2, mlst-8, mrck-1, mrp-4, mrp-7, msh-6,
mtm-10, nefr-1, nhl-2, nmy-2, nos-1, npp-12, npp-14, npp-6, npp-7, npp-9, nte-1, num-1, pad-1, par-3, par-4, parp-1, pcf-11, pdzd-8, phkb-1, picd-1, pid-5, pifk-1A, pipp-4P, pmr-1, pod-1,
polq-1, ppm-1.D, pqn-20, pqn-87, psme-4, ptc-1, R06C7.2, R10H10.7, R119.1, rabx-5, rbc-2, rbm-26, reps-1, rev-3, rga-3, rict-1, rike-1, rin-1, rme-2, rmh-1, rnp-8, rrf-3, rskn-1, sax-7, scc-3,
scpr-1, sel-5, sep-1, sinh-1, slmp-1, smc-6, smg-2, snf-6, snrp-200, sqv-5, ssl-1, sup-17, sut-2, T05H10.1, T11G6.5, taf-2, taf-6.2, tat-3, tbc-20, top-3B, ttc-7, unc-26, vab-1, vps-35, W09G3.6,
wago-1, wago-4, wdr-20, wrn-1, xpc-1, xpd-1, Y35H6.3, Y41D4B.4, Y48A6C.1, Y48G1BL.5, Y50D4C.5, Y50D7A.8, Y54G11A.1, Y55B1AR.2, Y56A3A.16, Y57A10A.31, Y59A8B.21, Y65A5A.2, Y71G12B.13, zfr-1, ZK688.5, ZK809.5, ztf-20, zyg-8, zyg-9
